# NK T cell proliferation

Organism: Bos taurus
Source: Gene Ontology annotations
Aspect: biological process
Evidence codes: IEA electronic annotation

The expansion of a NK T cell population by cell division.

Genes annotated directly (1):
- ELF4 (E74 like ETS transcription factor 4): involved in, IEA

Identifier: GO:0001866
Synonyms: natural killer T cell proliferation; natural T cell proliferation; NK T lymphocyte proliferation; NK T-cell proliferation; NK T-lymphocyte proliferation; NKT cell proliferation
Parent terms: is a alpha-beta T cell proliferation; is a NK T cell activation
